microRNA set: CTD-2514K5.2
Species: Homo sapiens
Database: miEAA, NPInter mature

microRNAs (3):
- hsa-miR-106a-3p
- hsa-miR-145-3p
- hsa-miR-338-3p
